ZNF662 (zinc finger protein 662)
Homo sapiens, ChEA3 tissue library, skin

Content: genes co-expressed with the factor in samples of this tissue

Co-expressed genes (300):
MANSC1, SLC15A1, MPIG6B, AC025335.1, GLTP, HPSE, PLA2G4D, GSDMA, HECA, ELMOD1, TFAP2C, BPIFC, TRA2A, ZNF273, SPAG16, ESYT3, N4BP2L1, PRDM1, SLC16A10, NACA4P, BTNL9, MAF, UBE2B, SMIM14, VWC2,
ZFP14, ZNF345, ELOVL7, MPZL3, IQANK1, GABPB2, KLF8, HNRNPH1, KMT2E, GLB1L3, CA13, ZC2HC1A, SLC47A1, FAM153B, AADACL2, TPRG1, PCMTD1, FAM204A, L3MBTL4, CACNB4, RAB21, SRGAP2C, AK7, EIF4E, NCCRP1,
RP5-1000K24.2, ENDOU, CTD-2287O16.1, TTC39B, NFIA, ZBTB43, FBXW7, RP1-278E11.3, PDCD4, STRC, GAN, GRAMD1C, HAL, H3-3B, TULP4, LRIG2, MPP7, RFFL, RAB3D, BCL11A, TMEM116, CSNK1A1, SENP7, FAM221A, EMP2,
OCLN, ZNF431, ZNF548, TNFRSF19, C1orf56, NEBL, ABHD18, ATP6V1C2, PLAGL1, HYCC2, RAB1A, VPS36, RAB40B, PCMTD2, ATF7IP2, TMBIM4, PDE6A, ZNF677, GABARAPL2, SLC71A3P, MYLK4, SLC28A3, ZFAND6, RORA, ZBTB25,
CTD-2290C23.1, ZNF681, MTHFD2L, ETFBKMT, MYB, CDC42SE2, ACKR2, CLPX, CNTD1, NIPAL1, ELOVL4, PTGER3, DAAM1, ARLN, MUC15, SHE, R3HDM2, BCL11B, STXBP3, DAPL1, GLDN, RCOR3, BORCS7, RPL23, TRAPPC6B,
BKGD, TTC22, BMP7, SH3BP2, CLEC7A, PANK1, CCL28, EAF1, FAM135A, GPR157, RABL2A, CH507-9B2.9, CLEC2B, EXPH5, CD300LG, PIK3C2B, USP6, LRRC1, PRRG4, CYP4F3, FBXO3, NACA3P, SIAH1, CD1A, RASGEF1B,
NDUFA5, FAM153A, ATAD2B, ALDH5A1, TM2D3, DSG1, USP32P1, P2RY1, PNPLA1, GSTA4, CCR6, NECTIN4, RAB33B, ADTRP, RNF149, MAP4K5, OTUD7A, ZNG1B, MEAF6, GNAI1, OR51E2, GLCCI1, CNTNAP3B, JMY, AFTPH,
PLEKHA1, MOSPD2, ACADL, CLEC2A, SLC25A16, CLCN3, SMPDL3A, WBP2NL, ATG14, PPP1CB, CPEB4, RAB18, CDC20B, EEF1DP3, AK9, CLDN16, PER2, MBIP, GATM, ZNG1F, LRATD1, TNFRSF13C, GAL3ST4, REST, CACNB2,
TM2D1, ARAP2, EVI5, MBNL2, MOBP, ARGLU1, N4BP2L2, TCF23, CPEB3, DLG2, CDC37L1, MACROD2, GIPC2, ABI1, RNF212, TMEM168, PSMG4, AMY2B, C1orf210, EEF1AKMT2, OXR1, PCDHB11, ALG13, NPY1R, ID4,
WTAP, SCN7A, PAN3, AFF1, TOB1, P2RY14, CLIP1, HIPK1, CD1E, AC005251.3, RYR3, CBR4, SCN3B, DNASE1L3, DZANK1, TVP23C, BTC, NHSL1, SGSM1, INSYN2A, CD9, LGALSL, RPS6KA5, RP11-307A17.2, RIOX2,
SYT17, CRLF3, CRX, CARF, FCAR, DEFB1, BCL6, RNF125, RMND5A, OTUD1, MAP3K1, EGR3, PLEKHD1, ATP7A, MAT2B, TMEM213, ARPIN, CLDN8, HAMP, PTCHD1, PGGT1B, TET3, TBL1XR1, KRT77, SPATA6L,
SDR42E1, TAL1, NADK2, ARL5A, SCARF1, NEIL2, BICRAL, CARD8, RP11-569G9.7, ABLIM1, SRRM1, KCTD18, PSMD5, PPP5D1P, TMPRSS11GP, DMAC2L, CCDC152, ARHGEF26, C11orf71, EFNA5, SCAI, BCAP29, ZNF430, FHIT, WHAMM
